Organism: Homo sapiens
Source: Enrichr library Rummagene kinases
Set type: gene sets mined from supplementary tables of open-access papers
Resource: https://rummagene.com/

Genes (33):
MET, PDE3A, HOPX, F3, SDK1, TLR3, IL6, TMEM165, DAB1, MMP17, POPDC3, CRISPLD2, L3MBTL1, BCL2L1, EEF1A2, IGF1, HIGD1A, TBC1D1, B4GALT6, SPATA13, SLCO4C1, SEMA3D, MAF, CD302, SFRP4,
RGCC, LEP, FRAS1, SMPDL3A, AVPR1A, LARP6, IGSF10, OLFM2

Gene list: PMC6308911-mmc1.xlsx-ENCODE IR IGH NGH-Unnamed 35 INSR
Study: PMC6308911
